Gene set: PBX3
Species: Homo sapiens
Database: Enrichr library BioPlex 2017
Set type: proteins that physically interact with the named protein or belong to its complex
Resource: http://bioplex.hms.harvard.edu/

Genes (11):
C5orf24, CCDC120, DNAAF8, FAM222A, LMX1B, MAB21L1, MAB21L2, MAGEA1, MEIS2, TMOD3, VWA5A
